Organism: Sus scrofa
Source: Gene Ontology annotations
Aspect: biological process
Evidence codes: IEA electronic annotation; ISS sequence or structural similarity

Genes annotated directly (3):
- KDR (kinase insert domain receptor): involved in, IEA
- LEP (leptin): involved in, ISS; IEA
- TEK (TEK receptor tyrosine kinase): involved in, IEA

Further genes annotated to more specific terms (68):
- ADAM17 (ADAM metallopeptidase domain 17)
- AGGF1 (angiogenic factor with G-patch and FHA domains 1)
- AGTR1 (angiotensin II receptor type 1)
- AIMP1 (aminoacyl tRNA synthetase complex interacting multifunctional protein 1)
- AKT3 (AKT serine/threonine kinase 3)
- ALOX5 (arachidonate 5-lipoxygenase)
- ANG (angiogenin)
- APLN (apelin)
- APLNR (apelin receptor)
- APOE (apolipoprotein E)
- APOH (apolipoprotein H)
- ATOH8 (atonal bHLH transcription factor 8)
- ATP5IF1 (ATP synthase inhibitory factor subunit 1)
- BMP6 (bone morphogenetic protein 6)
- CAV1 (caveolin 1)
- CAV2 (caveolin 2)
- CCL11 (chemokine (C-C motif) ligand 11)
- CCL2 (chemokine (C-C motif) ligand 2)
- CCL26 (C-C motif chemokine ligand 26)
- CDH13 (cadherin 13)
- CNMD (chondromodulin)
- DLL4 (delta like canonical Notch ligand 4)
- EGF (epidermal growth factor)
- EMC10 (ER membrane protein complex subunit 10)
- F3 (coagulation factor III, tissue factor)
- FGFBP1 (fibroblast growth factor binding protein 1)
- FGFR1 (fibroblast growth factor receptor 1)
- FLT1 (fms related receptor tyrosine kinase 1)
- GDF2 (growth differentiation factor 2)
- GHRL (ghrelin and obestatin prepropeptide)
- HMGB2 (high mobility group box 2)
- HMOX1 (heme oxygenase 1)
- HTR2B (5-hydroxytryptamine receptor 2B)
- IL10 (interleukin 10)
- ITGB3 (integrin subunit beta 3)
- JCAD (junctional cadherin 5 associated)
- MDK (midkine)
- MMRN2 (multimerin 2)
- NGFR (nerve growth factor receptor)
- NRAS (NRAS proto-oncogene, GTPase)
- NUS1 (NUS1 dehydrodolichyl diphosphate synthase subunit)
- PDCD10 (programmed cell death 10)
- PDGFB (platelet derived growth factor subunit B)
- PIK3CD (phosphatidylinositol-4,5-bisphosphate 3-kinase catalytic subunit delta)
- PLCG1 (phospholipase C gamma 1)
- PLXNB3 (plexin B3)
- PPP1R16B (protein phosphatase 1 regulatory subunit 16B)
- PRKCA (protein kinase C alpha)
- PRKD2 (protein kinase D2)
- PRL (prolactin)
- PTPRM (protein tyrosine phosphatase receptor type M)
- RGCC (regulator of cell cycle)
- SCG2 (secretogranin II)
- SIRT6 (sirtuin 6)
- SLC39A9 (solute carrier family 39 member 9)
- SP1 (Sp1 transcription factor)
- SPARC (secreted protein acidic and cysteine rich)
- STAT1 (signal transducer and activator of transcription 1)
- STAT5A (signal transducer and activator of transcription 5A)
- SULF1 (sulfatase 1)
- TGFBR1 (transforming growth factor beta receptor 1)
- THBS1 (thrombospondin 1)
- TNF (tumor necrosis factor)
- TNMD (tenomodulin)
- VASH1 (vasohibin 1)
- VEGFA (vascular endothelial growth factor A)
- WNT5A (Wnt family member 5A)
- ZNF580 (zinc finger protein 580)

GO term: regulation of endothelial cell proliferation
Any process that modulates the frequency, rate, or extent of endothelial cell proliferation.
Identifier: GO:0001936
Parent terms: is a regulation of epithelial cell proliferation
Regulates: regulates endothelial cell proliferation
Child terms with annotated genes: negative regulation of endothelial cell proliferation (26); positive regulation of endothelial cell proliferation (43); regulation of blood vessel endothelial cell proliferation involved in sprouting angiogenesis (12); regulation of vascular endothelial cell proliferation (11)
